GO term: phospholipid binding
Species: Macaca mulatta
Database: Gene Ontology annotations
Description: Binding to a phospholipid, a class of lipids containing phosphoric acid as a mono- or diester.
Identifier: GO:0005543
Parent terms: is a lipid binding
Child terms with annotated genes: phosphatidylserine binding (44); calcium-dependent phospholipid binding (49); 1-phosphatidylinositol binding (13); phosphatidylethanolamine binding (16); phosphatidylcholine binding (26); GPI anchor binding (4); lysophosphatidic acid binding (7); phosphatidic acid binding (18); phosphatidylglycerol binding (13); phosphatidylinositol phosphate binding (156); ceramide 1-phosphate binding (5)
Aspect: molecular function
Evidence codes: IBA biological aspect of ancestor; IEA electronic annotation

Genes annotated directly: enables, IBA (25):
A0A5F8AAQ7, APOA4, BIN1, CLINT1, DAPP1, ENTHD1, EPN1, EPN2, EPN3, GLE1, LOC717517, MTSS1, MTSS2, NUP35, NUP62, OC90, PACSIN3, PLA2G1B, PLA2G2C, PLA2G2D, PLA2G2E, PLA2G2F, PLA2G5, PLEKHA1, PLEKHA2

Genes annotated directly: enables, IEA (63):
MAP1LC3C, TSPAN6, NR5A2, SNAP91, ARHGAP44, SNCA, PTAFR, CPTP, PSD4, F7C0Z6, CIBAR1, DGKA, PREX1, UNC13C, EPDR1, PICALM, BAD, PRKCI, ARHGAP26, PSAP, APOA2, AGAP1, F3, SYTL5, SPTBN1,
PLA2G7, SLC9A1, MAP1LC3A, PSD3, RASA4B, ANXA9, CARMIL2, OPHN1, SPTBN2, NR5A1, APOH, HIP1, GABARAPL2, APOB, SPTB, LOC702827, F10, UNC13A, PSD2, SYTL4, BAIAP2L2, HIP1R, LOC703257, SPTBN4, BSCL2,
ARHGAP35, RASA2, UNC13B, DYSF, F7HI62, PSD, SYT1, GABARAPL1, JAG1, PON1, TREM2, MAP1LC3B, GABARAP

Genes annotated directly: enables, IBA; IEA (11):
AMPH, APOA1, APOA5, APOE, APOM, BIN2, MYOF, PACSIN1, PLA2G2A, SYT14, SYT16

Further genes annotated to more specific terms (256):
A0A5F8A5R9, A0A5F8ADS5, ABCA1, ACAP2, ACTN2, ADAP1, ADAP2, ADGRB1, AKT1, ALOX15, AMER1, AMER2, ANKFY1, ANXA1, ANXA10, ANXA11, ANXA13, ANXA2, ANXA3, ANXA4, ANXA5, ANXA6, ANXA7, APPL1, APPL2,
ARAP1, ARAP2, ARAP3, ARFIP1, ARFIP2, ARHGAP32, ARHGAP9, ATG2A, ATG2B, ATP13A2, ATP8B1, AVIL, AXL, BTK, C1QC, C2CD5, CAPG, CAVIN2, CD300A, CERT1, CETP, CGAS, CHMP2A, CIDEB, CLN6,
CLVS1, CLVS2, COMMD1, CPNE1, CPNE2, CPNE3, CPNE4, CPNE5, CPNE6, CPNE7, CPNE8, CPNE9, CYTH3, DAB2IP, DEFB4, DENND1A, DENND1B, DENND1C, DEPTOR, DNM1, DNM2, EEA1, EPB41, ESYT1, ESYT2,
ESYT3, EXOC1, EXOC7, F7H478, FCHO2, FCHSD1, FCHSD2, FER1L6, FERMT2, FGD2, FLII, FRMPD2, FRMPD4, FUNDC2, FZD7, GAP43, GAS6, GBF1, GLTP, GOLPH3, GOLPH3L, GPAA1, GPR119, GPR12, GRAMD1B,
GRAMD2A, GSDMA, GSDMC, GSDMD, GSDME, GSN, IQGAP1, IQGAP2, JCHAIN, JPH2, KCNJ1, KCNJ2, KCNQ1, KRIT1, LANCL2, LDLRAP1, LOC694628, LOC695267, LOC718510, LOC719082, LPAR4, MAPKAP1, MARK1, MFGE8, MICALL1,
MME, MYO10, MYO1B, MYO1G, NCF4, NF1, NLRP3, OGT, OPA1, OSBP, OSBPL10, OSBPL5, OSBPL8, PCTP, PCYT1A, PCYT1B, PFN1, PHLDA1, PHLDA2, PHLDA3, PIGT, PIGU, PIRT, PITPNA, PITPNB,
PITPNM1, PITPNM2, PLA2G4A, PLA2G4B, PLA2G4D, PLA2G4E, PLA2G4F, PLCB1, PLCD1, PLCZ1, PLEK2, PLEKHA3, PLEKHA4, PLEKHA5, PLEKHA8, PLEKHB2, PLEKHF1, PLEKHN1, PLTP, PNPLA3, PPT1, RAB35, RACGAP1, RAG2, RAPGEF2,
RAPGEF6, RASGRP1, RBM12, RBSN, RNF34, RPE65, RS1, RUBCNL, RUFY4, SAP30L, SCARB2, SCIN, SDCBP, SDCBP2, SESTD1, SFTPD, SH3PXD2B, SMPD3, SNX10, SNX11, SNX12, SNX13, SNX14, SNX18, SNX19,
SNX20, SNX21, SNX22, SNX27, SNX3, SNX4, SNX9, SPATA18, STING1, STOML2, SYT10, SYT11, SYT12, SYT13, SYT15, SYT17, SYT2, SYT3, SYT4, SYT5, SYT6, SYT7, SYT8, SYT9, TECPR1,
THBS1, THY1, TIMD4, TLN1, TLR9, TOM1, TPCN1, TPCN2, TPP1, TTPAL, TULP1, TWF1, UCP1, VDAC2, VEPH1, VIL1, VILL, VPS13B, VPS36, WDFY1, WDFY3, WDR45, WDR45B, WIPI1, WIPI2,
ZFYVE1, ZFYVE16, ZFYVE19, ZFYVE26, ZFYVE28, ZFYVE9
